GO term: DNA nuclease activity
Species: Homo sapiens
Database: Gene Ontology annotations
Description: Catalysis of the cleavage of ester linkages within deoxyribonucleic acid.
Identifier: GO:0004536
Synonyms: deoxyribonuclease activity
Parent terms: is a nuclease activity; is a catalytic activity, acting on DNA
Child terms with annotated genes: DNA endonuclease activity (63); DNA exonuclease activity (29)
Aspect: molecular function
Evidence codes: IBA biological aspect of ancestor; IDA direct assay; IEA electronic annotation; IMP mutant phenotype; TAS traceable author statement

Genes annotated directly (7):
- DFFB (DNA fragmentation factor subunit beta): enables, IMP PMID:19944011; TAS PMID:9671700; IBA
- DNASE1 (deoxyribonuclease 1): enables, IEA
- DNASE1L1 (deoxyribonuclease 1 like 1): enables, TAS PMID:9205125; IEA
- DNASE1L2 (deoxyribonuclease 1 like 2): enables, TAS PMID:9205125; IEA
- DNASE1L3 (deoxyribonuclease 1L3): enables, TAS PMID:9070308; IEA
- ENDOG (endonuclease G): enables, IEA
- NME1 (NME/NM23 nucleoside diphosphate kinase 1): enables, IDA PMID:11555662

Shown not to apply (1):
- MAP1S (microtubule associated protein 1S): enables, IDA PMID:15907802

Further genes annotated to more specific terms (75):
AEN ALKBH1 ANKLE1 APEX1 APEX2 APLF ASTE1 BIVM DCLRE1A DCLRE1B DCLRE1C DICER1 DNA2 DNASE2 DNASE2B EME1 EME2 ENDOV ERCC1 ERCC4 ERCC5 EXD2 EXO1 EXO5 EXOG
FAN1 FEN1 GEN1 HMGA1 HMGA2 ISG20 MBD4 MEIOB MGME1 MLH1 MRE11 MUS81 N4BP2 NEIL1 NEIL2 NEIL3 NME5 NME7 NME8 NTHL1 O00370 OGG1 PLD3 PLD4 PMS1
PMS2 POLB POLD1 POLE POLG RAD50 RAD51C RAD9A RAG1 RBBP8 REXO2 RPS3 SETMAR SLX1A SND1 SPO11 TATDN1 TATDN3 TREX1 TREX2 XRCC1 XRCC3 XRCC5 XRCC6 ZRANB3
